Gene list: oleate biosynthesis
Species: Homo sapiens
Database: Harmonizome dataset HumanCyc Pathways
Link: http://humancyc.org/HUMAN/NEW-IMAGE?type=PATHWAY&object=PWY-5996
Set type: pathway
Association: protein-pathway associations from curated pathways
Measurement: association by literature curation

Genes (8):
- ACOT1 (acyl-CoA thioesterase 1)
- ACOT2 (acyl-CoA thioesterase 2)
- ACOT4 (acyl-CoA thioesterase 4)
- FADS1 (fatty acid desaturase 1)
- FADS2 (fatty acid desaturase 2)
- FADS6 (fatty acid desaturase 6)
- SCD (stearoyl-CoA desaturase)
- SCD5 (stearoyl-CoA desaturase 5)
